Organism: Pseudomonas aeruginosa PAO1
Source: iModulonDB, dataset precise411
Method: independent component analysis of an RNA expression compendium
Expression variance explained: 0.13%

Member genes:
- PA2027: hypothetical protein
- asd (PA3117): aspartate-semialdehyde dehydrogenase [Amino acid transport and metabolism]
- leuB (PA3118): 3-isopropylmalate dehydrogenase [Energy production and conversion]
- PA3119: hypothetical protein [Secondary metabolites biosynthesis, transport, and catabolism]
- leuD (PA3120): isopropylmalate isomerase small subunit [Amino acid transport and metabolism]
- leuC (PA3121): 3-isopropylmalate dehydratase large subunit [Amino acid transport and metabolism]
- leuA (PA3792): 2-isopropylmalate synthase [Amino acid transport and metabolism]
- PA3963a: hypothetical protein
- PA3965: transcriptional regulator [Transcription]
- ilvH (PA4695): acetolactate synthase small subunit [Amino acid transport and metabolism]
- ilvI (PA4696): acetolactate synthase 3 catalytic subunit [Coenzyme transport and metabolism]

iModulon: PrrF iModulon
Regulator: PrrF
Function: 2-Oxocarboxylic acid metabolism
Category: Amino Acid and Nucleotide Biosynthesis
Overlap with the known regulon: precision 18%, recall 100%
